# GOBP_STEROL_BIOSYNTHETIC_PROCESS

Organism: Homo sapiens
Source: MSigDB 2026.2.Hs, GO biological process

sterol biosynthetic process

Members (64):
ACLY KPNB1 SCAP CH25H MBTPS1 PRKAG2 MIR96 GPR146 CYP51A1 SC5D MIR342 FDPS MIR98 PMVK SREBF2 PRKACA HSD17B7 G6PD NSDHL MARCHF6 MIR185 DHCR24 APOE SEC14L2 SREBF1
ABCG4 MBTPS2 PAQR3 MAPK1 INSIG1 MIR30C1 MIR182 FDFT1 MVK MIR548P LSS IDI1 HMGCR ACAA2 DHCR7 AQP8 FGF1 CHLSN ERLIN2 TM7SF2 INSIG2 LBR SQLE LPCAT3 ABCG1
EBP MSMO1 NPC1L1 CYP7A1 QKI PLPP6 FAXDC2 PRKAA1 ERLIN1 CES1 HMGCS1 GNAI1 MVD ARV1

Exact source: GO:0016126
